Structure: hermaphrodite somatic gonadal cell
Species: Caenorhabditis elegans
Database: WormBase anatomy annotations
Description: somatic (not germline) cell of the hermaphrodite gonad.
Identifier: WBbt:0007815
Parent terms: is a Cell; part of hermaphrodite gonad; part of somatic gonad
Child terms with annotated genes: anchor cell (1122); gon herm dut (1); gonadal sheath cell (522); dorsal uterine cell (578); uterine toroidal epithelial cell (636); uterine seam cell (233); uterine-vulval cell (724); hermaphrodite distal tip cell (546); spermathecal cell (4); spermathecal-uterine valve cell (225); spermathecal-uterine core cell (2)
Further genes annotated only to more specific terms: 3466

Genes expressed here (1):
- fos-1 (Transcription factor fos-1): WBPaper00041419
